Organism: Mus musculus
Source: MSigDB 2026.2.Mm, Mammalian Phenotype Ontology

Members (41):
Arb2a, Arhgap35, Atmin, Ccp110, Chd7, Cited2, Col4a2, Dynll1, Ehbp1l1, Frem1, Gas1, Glce, Grhl2, Hs2st1, Ift88, Jag1, Kdm2b, Lrp6, Ltbp3, Mitf, Myo10, Ndst1, Nosip, Ntn1, Pax2,
Pax6, Phactr4, Pign, Porcn, Rala, Ranbp1, Rpl24, Rps7, Rybp, Slc13a4, Smg9, Smoc1, Specc1l, Trp53bp2, Vax1, Vax2

Gene set: MP_COLOBOMA
anomaly in which some of the structures of the eye are absent due to incomplete fusion of the fetal intraocular fissure during gestation
Exact source: MP:0005262
